Disease: Benign Hereditary Chorea
Species: Homo sapiens
Database: DisGeNET, all sources
UMLS: C0393584
Class: Disease or Syndrome

Score 0.3 or more (3):
NKX2-1, ADCY5, CACNA2D2

Score below 0.1, mostly text-mined (10):
- TTF1 (transcription termination factor 1)
- CACNA1A (calcium voltage-gated channel subunit alpha1 A)
- GCH1 (GTP cyclohydrolase 1)
- KCNA5 (potassium voltage-gated channel subfamily A member 5)
- KCNA6 (potassium voltage-gated channel subfamily A member 6)
- PAX9 (paired box 9)
- TBP (TATA-box binding protein)
- SGCE (sarcoglycan epsilon)
- PNKP (polynucleotide kinase 3'-phosphatase)
- MBIP (MAP3K12 binding inhibitory protein 1)
